Organism: Xenopus tropicalis
Source: Alliance of Genome Resources disease annotations
Evidence codes: IEA electronic annotation

Associated genes (1):
- rps19 (ribosomal protein S19): implicated via orthology, IEA based on RPS19 (Hsa)

Disease: Diamond-Blackfan anemia 1
A Diamond-Blackfan anemia that has material basis in heterozygous mutation in the RPS19 gene on chromosome 19q13.2.
Identifier: DOID:0111895
Synonyms: DBA1; RPS19-related Diamond-Blackfan anemia
Parent terms: is a autosomal dominant disease; is a Diamond-Blackfan anemia
